# Mid radical glial cell, Brain

Organism: Homo sapiens
Source: CellMarker 2.0
Tissue: Brain
Condition: normal

Marker genes (23):
- CDO1 (cysteine dioxygenase type 1): experiment (PMID 32483223)
- CHD3 (chromodomain helicase DNA binding protein 3): experiment (PMID 32483223)
- CYB5R4 (cytochrome b5 reductase 4): experiment (PMID 32483223)
- CYP26B1 (cytochrome P450 family 26 subfamily B member 1): experiment (PMID 32483223)
- DAB1 (DAB adaptor protein 1): experiment (PMID 32483223)
- ERBB2 (erb-b2 receptor tyrosine kinase 2): experiment (PMID 32483223)
- FABP7 (fatty acid binding protein 7): experiment (PMID 32483223)
- FOXG1 (forkhead box G1): experiment (PMID 32483223)
- GFAP (glial fibrillary acidic protein): experiment (PMID 32483223)
- HES1 (hes family bHLH transcription factor 1): experiment (PMID 32483223)
- HES5 (hes family bHLH transcription factor 5): experiment (PMID 32483223)
- ISOC1 (isochorismatase domain containing 1): experiment (PMID 32483223)
- MCM5 (minichromosome maintenance complex component 5): experiment (PMID 32483223)
- NES (nestin): experiment (PMID 32483223)
- NOTCH1 (notch receptor 1): experiment (PMID 32483223)
- PAX6 (paired box 6): experiment (PMID 32483223)
- PDGFC (platelet derived growth factor C): experiment (PMID 32483223)
- PPIG (peptidylprolyl isomerase G): experiment (PMID 32483223)
- RLBP1 (retinaldehyde binding protein 1): experiment (PMID 32483223)
- RPS28 (ribosomal protein S28): experiment (PMID 32483223)
- S100B (S100 calcium binding protein B): experiment (PMID 32483223)
- SOX1 (SRY-box transcription factor 1): experiment (PMID 32483223)
- SOX2 (SRY-box transcription factor 2): experiment (PMID 32483223)

Papers: Machine learning uncovers cell identity regulator by histone code. Nature communications 2020 (PMID 32483223)
